negative regulation of entry of bacterium into host cell
Gallus gallus, Gene Ontology annotations

Any process that stops, prevents or reduces the frequency, rate or extent of entry of bacterium into host cell.

Identifier: GO:2000536
Synonyms: negative regulation of bacterial entry into host cell; negative regulation of invasion of bacteria into host cell
Parent terms: is a negative regulation of biological process; is a regulation of entry of bacterium into host cell
Regulates: negatively regulates entry of bacterium into host cell
Aspect: biological process
Evidence codes: IEA electronic annotation

Genes annotated directly (1):
- ITGAV (integrin subunit alpha V): involved in, IEA
